# alpha-1,3-galactosyltransferase activity

Organism: Macaca mulatta
Source: Gene Ontology annotations
Aspect: molecular function
Evidence codes: IEA electronic annotation

Catalysis of the transfer of a galactose residue from a donor molecule, such as GDP-galactose or UDP-galactose, to an oligosaccharide, forming an alpha-(1->3) linkage.

Genes annotated directly (1):
- A3GALT2 (alpha 1,3-galactosyltransferase 2): enables, IEA

Identifier: GO:0001962
Parent terms: is a galactosyltransferase activity
